Organism: Bos taurus
Source: Gene Ontology annotations
Aspect: biological process
Evidence codes: IBA biological aspect of ancestor; IEA electronic annotation; ISS sequence or structural similarity

Genes annotated directly (3):
- ARF1 (ADP ribosylation factor 1): involved in, ISS
- FLOT1 (flotillin 1): involved in, IBA; IEA
- DKK1 (dickkopf WNT signaling pathway inhibitor 1): involved in, IEA

Further genes annotated to more specific terms (28):
SDCBP, DRD4, PIP5K1C, ANKRD13B, ANGPT1, SELE, RABEP1, CD63, ANKRD13D, ATAD1, TBC1D5, SYK, SUSD4, ARRB2, ARRB1, PLCG2, IQSEC3, WDR54, TAMALIN, ANKRD13A, GREM1, PICK1, GSG1L, LRPAP1, APLN,
NUMB, MAGI2, UBQLN2

GO term: regulation of receptor internalization
Any process that modulates the frequency, rate or extent of receptor internalization.
Identifier: GO:0002090
Parent terms: is a regulation of receptor-mediated endocytosis
Regulates: regulates receptor internalization
Child terms with annotated genes: negative regulation of receptor internalization (7); positive regulation of receptor internalization (13); regulation of postsynaptic neurotransmitter receptor internalization (8); regulation of G protein-coupled receptor internalization (2)
